Gene list: LTBP4
Species: Homo sapiens
Database: Harmonizome dataset Pathway Commons Protein-Protein Interactions
Description: latent transforming growth factor beta binding protein 4. The protein encoded by this gene binds transforming growth factor beta (TGFB) as it is secreted and targeted to the extracellular matrix. TGFB is biologically latent after secretion and insertion into the extracellular matrix, and sheds TGFB and other proteins upon activation. Defects in this gene may be a cause of cutis laxa and severe pulmonary, gastrointestinal, and urinary abnormalities. Three transcript variants encoding different isoforms have been found for this gene.[provided by RefSeq, May 2010] (NCBI Entrez Gene Database, 8425)
Link: http://www.ncbi.nlm.nih.gov/gene/8425
Set type: interacting protein
Association: protein-protein associations from low-throughput or high-throughput protein-protein interaction data
Measurement: association by data aggregation

Genes (62):
SAA4, SCAF1, SETDB2, CTR9, TRIB3, PAPPA, IGLL1, KRT1, TTR, HBA2, FASN, RTKN2, APOC1, TNS3, TGM4, APOA1, GFI1B, ITSN2, SLC48A1, CLU, CP, PDPK1, CRKL, RAC1, ALB,
TGFB1, FGA, IGLC1, TTN, SERPIND1, CACNA1A, KRT14, CDH12, KLK3, PNMA2, NUP214, KRT7, QTRT2, KRT6A, KRT16, FN1, KRT10, UBC, FBXO6, KRT9, IGHG1, FRAT1, SLC6A9, IGKC, ARMC2,
ADRA1B, ATXN7, CRY1, AOAH, FBLN1, ATN1, OR8D2, KRT5, RFX7, ICAM4, FGFR1, ELN
